histidinemia
Caenorhabditis elegans, Alliance of Genome Resources disease annotations

A histidine metabolism disease characterized by a deficiency of the enzyme histidase.

Identifier: DOID:0060168
Synonyms: deficiency in histidase; HAL deficiency; HIS DEFICIENCY; Histidase deficiency; histidine ammonia-lyase deficiency; histidinuria
Parent terms: is a histidine metabolism disease
Evidence codes: IEA electronic annotation

Associated genes (1):
- haly-1 (Histidine ammonia-lyase): implicated via orthology, IEA based on HAL (Hsa)
